Compounds and their targets, Probes & Drugs
Organism: Homo sapiens

PD226525: LMNA (biochemical pActivity 7.2); ALDH1A1 (biochemical pActivity 4.45)
PD232723: LMNA (biochemical pActivity 7.2); MAPT (biochemical pActivity 5.0); FTL (biochemical pActivity 4.95)
PD231015: LMNA (biochemical pActivity 7.2); RXFP1 (biochemical pActivity 4.4); POLB (biochemical pActivity 4.5)
PD132646: LMNA (biochemical pActivity 7.25)
PD230887: LMNA (biochemical pActivity 7.25)
PD232604: LMNA (biochemical pActivity 7.25); KDM4E (biochemical pActivity 4.4)
PD228991: LMNA (biochemical pActivity 7.3)
PD231034: LMNA (biochemical pActivity 7.3)
PD231208: LMNA (biochemical pActivity 7.3)
PD232122: LMNA (biochemical pActivity 7.3)
PD228868: LMNA (biochemical pActivity 7.35)
PD231265: LMNA (biochemical pActivity 7.35)
PD232707: LMNA (biochemical pActivity 7.35)
PD233313: LMNA (biochemical pActivity 7.35)
HEXYL NICOTINATE: LMNA (biochemical pActivity 7.35); CYP2E1 (biochemical pActivity 5.85)
Quinethazone : LMNA (biochemical pActivity 7.35); HSD17B10 (biochemical pActivity 4.9)
PD232793: LMNA (biochemical pActivity 7.35); MAPT (biochemical pActivity 5.75); FTL (biochemical pActivity 4.55)
PD013717: LMNA (biochemical pActivity 7.4)
PD229784: LMNA (biochemical pActivity 7.4)
PD230455: LMNA (biochemical pActivity 7.4)
PD232534: LMNA (biochemical pActivity 7.4)
Propyl benzoate: LMNA (biochemical pActivity 7.45)
LEVCROMAKALIM: LMNA (biochemical pActivity 7.45)
PD233159: LMNA (biochemical pActivity 7.45)
PD234055: LMNA (biochemical pActivity 7.45)
PD228681: LMNA (biochemical pActivity 7.45); FTL (biochemical pActivity 4.65)
PD232165: LMNA (biochemical pActivity 7.45); FTL (biochemical pActivity 5.3)
PD227326: LMNA (biochemical pActivity 7.45); MAPT (biochemical pActivity 5.55)
IODAMIDE: LMNA (biochemical pActivity 7.5)
PD227784: LMNA (biochemical pActivity 7.5)
PD230102: LMNA (biochemical pActivity 7.5)
PD246176: LMNA (biochemical pActivity 7.5)
PD229390: LMNA (biochemical pActivity 7.5); ALDH1A1 (biochemical pActivity 4.65)
PD226165: LMNA (biochemical pActivity 7.5); MAPT (biochemical pActivity 4.47)
PD233778: LMNA (biochemical pActivity 7.55)
PD229350: LMNA (biochemical pActivity 7.55); MAPT (biochemical pActivity 5.0)
PD232530: LMNA (biochemical pActivity 7.55); MAPT (biochemical pActivity 5.82); TP53 (biochemical pActivity 5.5)
PD231057: LMNA (biochemical pActivity 7.55); RORC (biochemical pActivity 5.5)
PD232852: LMNA (biochemical pActivity 7.55); THRB (biochemical pActivity 4.0); TP53 (biochemical pActivity 5.7)
ALPHAPRODINE: LMNA (biochemical pActivity 7.6)
